PMC4033189-elife02200s002.xlsx-Up In Wang HCT116 705-Genes Bound And Upregulated Upon Overexpression Of P53 In HCT116 P53- - Cells Extracted From Wang D Et Al Cell Death And Differentiation 2013
Homo sapiens, Enrichr library Rummagene signatures

Study: PMC4033189
Set type: gene sets mined from supplementary tables of open-access papers
Resource: https://rummagene.com/

Labelled up (709):
ADARB1, SEMA6A, RALA, SLC19A2, PLAGL1, NFIA, ABHD5, BAX, CACNA2D2, GID4, OSBP2, TGS1, SPRY1, ELOVL3, PARD6G, USP31, ERAP1, ABTB2, METRNL, CH25H, MCC, ARID3A, CDR2L, LPP, CD82,
ICOSLG, MERTK, F2R, GPR155, EPB41L4B, ARVCF, MR1, AHNAK2, APOBEC3D, FAM167A, THEMIS2, TNFRSF10A, CCL19, OXR1, IFIT1, EDAR, SLC29A3, BMP8B, GDPD5, NADSYN1, SESN2, TUFT1, TFAP2A, ZMAT3, ESRP2,
PIK3R1, OR51B6, PLK2, MTCL2, LIFR, PRODH, FERMT1, TINAGL1, BTBD10, CCNK, ZCCHC24, ENPP1, LAMA3, PRF1, RPRM, APOBEC3G, DPYSL4, DRAXIN, CCDC90B, NFE2, OSR2, CCDC138, AMOTL1, SNAI2, TNFRSF10D,
BAMBI, SASH1, GRAMD2B, NSD1, LIMA1, PTX3, APOBEC3H, MICALL1, GOLIM4, FAM53B, EXT2, ADGRG1, MRAS, MDM2, TTYH3, PRSS23, SIK1, RANBP17, CLN8, GPR37, PTPRJ, SULF2, FITM2, NCOR1, RGS16,
PTPN3, CTNNBIP1, BCL2L11, CFLAR, RASD2, PPM1D, MON2, SESN1, TNS4, CNGA1, DENND2C, COQ8A, CNNM4, GLCCI1, EDEM3, PCGF3, CLIC5, PRRG4, FOXP2, IL1RAP, STON2, DGKH, CORO2A, FAM78A, FOXP4,
IL7, MEF2A, MGLL, RBM44, NDC1, PAG1, CPM, MDFIC, TRIM8, MFAP3L, SGK2, NDRG4, CKAP2L, SCARA3, RCVRN, ASCC3, NXPE3, ID2, BRMS1L, NR5A2, SLC5A3, ABHD4, LCE3C, DRC8, RBM43,
INKA2, CCBE1, KCNJ18, GRAMD4, RDH10, TFCP2L1, POPDC1, DMTN, PSG3, RNF144B, OPALIN, TMEM117, A4GALT, CYP2S1, NTN1, SLC38A3, GSDME, XYLT1, PSG9, SGK1, HIP1R, SLC9A2, TGFBR1, ARTN, GADD45A,
ATAD2B, IRF6, RND3, IGF1R, TMOD1, OR8G5, ATP8B1, FDXR, ENPP4, SIX1, SRGAP1, MTURN, DCAF17, PTP4A1, PODXL, KDM2B, ATF3, PDLIM5, PRKRIP1, RAPGEF5, MORC4, OR51B2, NRBP2, TOX, ZNF532,
PTGS2, HES6, ARG2, PCGF5, TBX19, SLC7A6, LRRC1, NGFR, PPM1L, NLRP1, SUSD2, AQP3, CTSH, PALMD, TGFBRAP1, FCHO2, EPN3, GLIPR2, STXBP3, SERPINE1, RGS12, TBC1D31, ZNF266, PKIG, TP73,
TRAK2, PDK4, SLC60A2, SYTL2, MINDY3, TASL, RBM38, IFIT3, IL4R, TTC39C, PRKX, SEMA3B, PSTPIP2, FZD6, N4BP2L1, MREG, PMEPA1, PALM, ABCG4, GLDC, DAB2IP, DENND1B, SIDT2, GTF2IRD1, GAB1,
PRKY, PLCXD2, SNRNP48, CHST3, ROR1, TMTC3, AKAP9, GNA11, ABCG2, METTL8, TGFBR3, DDAH1, CAMTA1, LCE3B, CITED2, ARHGEF6, STEAP2, GPD1L, CHCHD7, SNTB2, SSBP3, GALNT10, PTGES, SNN, HAPLN3,
SERINC5, EPHA2, POLH, GRK5, TNRC6C, OR4A5, DSC3, SLC4A11, DUSP14, FOXN2, LDLRAP1, PLLP, NFKB1, TNFRSF10C, PML, PTPRG, PTAFR, EGFR, AK1, ABHD15, HSPA12A, BMP7, SCAMP5, PHLDA3, ZNF654,
TMCO4, HSPA4L, EVI5, HOXA11, PSG7, PCBP4, ENC1, MED23, RAB27B, RGS1, DUSP7, ABCA12, MYO10, IL10RA, DNAI3, DAPK1, LGR4, SLIT2, PMS2, DNAJC28, RHBDF2, CCDC110, SH3BP5, DUOXA1, ADAP2,
ZNF296, CDK14, SYNE3, SLC1A3, PRKAB1, RNF128, ZNF561, PRICKLE1, CEACAM5, CEACAM6, MYO5A, SLC36A1, RASSF4, ZNF880, PSG4, KCTD1, XPC, AXDND1, BTG2, STAT4, CYP4F3, HEPACAM, DUSP19, TET2, MLH1,
TIAM2, WDR7, LAMP3, TTYH2, EOGT, RASGRP1, SYNC, RGCC, EPB41, FRMD8P1, GRHL2, PDE5A, LIMD1, TBXA2R, AEN, ZNF383, CRISPLD2, AMACR, TUT4, NUP62CL, LUZP1, TSPAN18, PSG8, TRIAP1, TMEM63A,
DOCK4, MAML3, CCDC134, FAM76A, TSSK2, TSKU, TMOD2, DDB2, SPATA7, GXYLT1, HS3ST3B1, FRY, STKLD1, RCHY1, TNFRSF10B, CLEC10A, SMTN, HES2, SMAD5, RUFY2, LCE3E, FTH1, SLC12A7, CHRNA7, MAP3K12,
CCNG1, CD46, TM7SF2, TRAF4, SOCS4, PRKCI, IFIT1B, RETREG1, AGAP1, SYK, CHD9, MED12L, TMEM65, SLC30A1, KCNJ12, VSIR, CDC42EP3, C5AR1, ITGB8, INPP5B, CRIP2, CHRFAM7A, GDF15, OGFRL1, CEACAM7,
NOTCH1, RALGPS1, PXDC1, SLC25A16, RABGAP1L, MACC1, IRAK4, YPEL3, ONECUT2, KMT2C, SYNJ2, KCTD21, SLC44A5, NOCT, WWP1, ZDHHC21, MOB1B, KCNJ11, MTSS2, PPM1A, GALNT5, NUAK1, NT5E, GDF9, TP53I13,
MTCL1, SORL1, BMP8A, CMBL, ARNT2, MOSPD1, KCNG3, TENT5C, APC, EPHB3, GIT1, UBASH3B, EDN2, VDR, RNF152, PIK3C2B, NRP2, RALGDS, ESRRB, TIGAR, SERPINB5, NR4A3, PTPRE, KIF26A, CDKN1A,
TFAP2C, NCF2, EML1, SIAE, GCFC2, CACNB2, PHACTR2, RET, HIPK3, TSC2, NBEAL1, SLC37A2, IRF1, NINJ1, FBXO32, NPNT, REEP1, ZFP90, ZC3H6, ZFYVE1, EIF2AK2, HSD11B2, FBXW7, SPSB1, DEPP1,
KAT2B, NHERF1, CEMIP, RIPK4, APOBEC3F, SMAD7, ZNF777, LACC1, LCE3D, TP53I11, SLC2A2, BMP2K, ZC3HAV1L, ELL2, ARAP1, OTULINL, TLR3, APAF1, RAB6B, CRISP1, INPP5D, MARK4, NR3C1, PHLDB2, TLR6,
CAPN7, CSNK1G1, ZYG11B, AIFM2, DEPDC7, RASGEF1A, NUDT10, MCAM, EPM2AIP1, LCE3A, CEP68, CASP6, BMPR2, ELOA, ACVR2A, MAFB, FRMD8, DRAM1, VSIG1, ANXA4, SPATA6, VASN, P2RY2, PSG6, SP110,
SGMS1, NAA60, DOC2B, ST3GAL4, ITPKB, TSPAN1, SEMA3F, E2F3, STX6, SKI, PRKCH, MYORG, IRF5, TEAD3, PGF, SIPA1L2, COL12A1, DOK3, ZC3HAV1, BCL6, TMTC1, TP53INP1, PCSK5, ACER2, RTN4R,
SCN3B, MAP6D1, ATP5PB, RRM2B, CES2, ORC4, MYO6, AMER1, EFR3B, CSPG4, CMTM3, PDE3A, ZMIZ1, RNF13, PGAP1, STX1B, ACTA2, ZNF562, TRIM7, WDFY2, NECTIN1, BID, TRAK1, CEACAM1, ARHGAP10,
STEAP3, THBS1, FGFR3, IKBKB, ABTB3, PRKCD, RETSAT, SENP6, RNF168, PLCL2, PMAIP1, SIRPA, SLC25A25, CORO1A, FAS, OR4A8, ZBTB5, INPP4B, LHFPL1, CERS4, PRXL2A, ZDHHC9, ARRB1, ELMOD2, RFTN1,
GAREM1, SEC22A, WDR70, PLCB1, KIF9, ARHGEF4, ZFP82, TAB3, INPP1, LLGL1, VCAN, CEMIP2, HEYL, ERO1B, PFKFB3, MYB, RNF185, RNF19B, UBXN2A, PERP, LDB1, DNAJC21, MID1IP1, PIGF, SUSD6,
WNT4, TGFA, UST, DENND6A, KCNQ1, NUDT11, FMNL2, SNX2, LGSN, SLC35D1, ST8SIA3, TMEM106B, TAS2R38, KIF1B, COBLL1, SPTB, PADI3, CPE, MAPRE3, IRS2, KLHL21, PCLO, SFN, ABHD6, GARNL3,
SLAMF6, CAV1, SUCLG2, RGS20, EDEM1, ANKRA2, MET, PDGFC, VSNL1, NOTCH3, PLK3, SDC3, EPHB4, EHHADH, LIF, DNAJC6, FCHSD2, DNAJC18, PSG1, CLGN, KCNAB2, AFF1, APOBEC3B, TPST1, CEP85L,
TMEM184C, CDIP1, CYFIP2, KCNK13, SYNE2, ASAH2, WNT7B, HTT, INSR
